microRNA set: DNAAF1
Species: Homo sapiens
Database: miEAA, NPInter mature

microRNAs (1):
hsa-miR-221-3p
